# retinoic acid catabolic process

Organism: Xenopus tropicalis
Source: Gene Ontology annotations
Aspect: biological process
Evidence codes: IBA biological aspect of ancestor; IEA electronic annotation; ISS sequence or structural similarity

The chemical reactions and pathways resulting in the breakdown of retinoic acid, one of the three components that makes up vitamin A.

Genes annotated directly (3):
- cyp26a1 (cytochrome P450 family 26 subfamily A member 1): acts upstream of or within, IEA | involved in, IBA
- cyp26b1 (cytochrome P450 family 26 subfamily B member 1): acts upstream of or within, ISS | involved in, IBA
- cyp26c1 (cytochrome P450 family 26 subfamily C member 1): involved in, IBA

Identifier: GO:0034653
Synonyms: retinoic acid breakdown; retinoic acid catabolism; retinoic acid degradation; vitamin A1 acid catabolic process
Parent terms: is a diterpenoid catabolic process; is a fat-soluble vitamin catabolic process; is a retinoic acid metabolic process; is a monocarboxylic acid catabolic process
